Disease: Goiter
Species: Homo sapiens
Database: DisGeNET, all sources
UMLS: C0018021
Class: Disease or Syndrome

Score 0.3 or more (7):
- SLC26A4 (solute carrier family 26 member 4)
- TPO (thyroid peroxidase)
- TG (thyroglobulin)
- DUOX2 (dual oxidase 2)
- SLC5A5 (solute carrier family 5 member 5)
- IYD (iodotyrosine deiodinase)
- CLCN5 (Cl-/H+ antiporter 5)

Score 0.1 to 0.3 (43):
- TEK (TEK receptor tyrosine kinase)
- TSHR (thyroid stimulating hormone receptor)
- PAX8 (paired box 8)
- THRB (thyroid hormone receptor beta)
- NKX2-1 (NK2 homeobox 1)
- DUOXA2 (dual oxidase maturation factor 2)
- AKT1 (AKT serine/threonine kinase 1)
- SLC25A4 (solute carrier family 25 member 4)
- CACNA1S (calcium voltage-gated channel subunit alpha1 S)
- FOXI1 (forkhead box I1)
- FOXE1 (forkhead box E1)
- GNAS (GNAS complex locus)
- IDH1 (isocitrate dehydrogenase (NADP(+)) 1)
- IDH2 (isocitrate dehydrogenase (NADP(+)) 2)
- KCNJ10 (potassium inwardly rectifying channel subfamily J member 10)
- MT-CO1 (mitochondrially encoded cytochrome c oxidase I)
- MT-CO2 (mitochondrially encoded cytochrome c oxidase II)
- MT-CO3 (mitochondrially encoded cytochrome c oxidase III)
- MT-ND1 (mitochondrially encoded NADH dehydrogenase 1)
- MT-ND4 (mitochondrially encoded NADH dehydrogenase 4)
- MT-ND5 (mitochondrially encoded NADH dehydrogenase 5)
- MT-ND6 (mitochondrially encoded NADH dehydrogenase 6)
- MT-TF (mitochondrially encoded tRNA phenylalanine)
- MT-TH (mitochondrially encoded tRNA histidine)
- MT-TL1 (mitochondrially encoded tRNA leucine 1 (UUA/G))
- MT-TQ (mitochondrially encoded tRNA glutamine)
- MT-TS1 (mitochondrially encoded tRNA serine 1 (UCN))
- MT-TS2 (mitochondrially encoded tRNA serine 2 (AGU/C))
- MT-TW (mitochondrially encoded tRNA tryptophan)
- PIK3CA (phosphatidylinositol-4,5-bisphosphate 3-kinase catalytic subunit alpha)
- POLG (DNA polymerase gamma, catalytic subunit)
- PTEN (phosphatase and tensin homolog)
- SDHB (succinate dehydrogenase complex iron sulfur subunit B)
- SDHC (succinate dehydrogenase complex subunit C)
- SDHD (succinate dehydrogenase complex subunit D)
- SEC23B (SEC23 homolog B, COPII component)
- POLG2 (DNA polymerase gamma 2, accessory subunit)
- DNAH1 (dynein axonemal heavy chain 1)
- RRM2B (ribonucleotide reductase regulatory TP53 inducible subunit M2B)
- TWNK (twinkle mtDNA helicase)
- CDH23 (cadherin related 23)
- KCNJ18 (potassium inwardly rectifying channel subfamily J member 18)
- KLLN (killin, p53 regulated DNA replication inhibitor)

Score below 0.1, mostly text-mined (92):
- PTGDS (prostaglandin D2 synthase)
- HT (Hashimoto thyroiditis)
- F9 (coagulation factor IX)
- TAS2R38 (taste 2 receptor member 38)
- PTCH1 (patched 1)
- RET (ret proto-oncogene)
- VEGFA (vascular endothelial growth factor A)
- CCDC6 (coiled-coil domain containing 6)
- BRAF (B-Raf proto-oncogene, serine/threonine kinase)
- TRH (thyrotropin releasing hormone)
- ABO (ABO, alpha 1-3-N-acetylgalactosaminyltransferase and alpha 1-3-galactosyltransferase)
- ACVR1B (activin A receptor type 1B)
- ACVR2A (activin A receptor type 2A)
- ALB (albumin)
- ALPP (alkaline phosphatase, placental)
- ANGPT1 (angiopoietin 1)
- ATHS (atherosclerosis susceptibility (lipoprotein associated))
- BAX (BCL2 associated X, apoptosis regulator)
- CCND1 (cyclin D1)
- CAD (carbamoyl-phosphate synthetase 2, aspartate transcarbamylase, and dihydroorotase)
- CALCA (calcitonin related polypeptide alpha)
- CD63 (CD63 molecule)
- CDKN1B (cyclin dependent kinase inhibitor 1B)
- CEACAM5 (CEA cell adhesion molecule 5)
- CEACAM3 (CEA cell adhesion molecule 3)
- CEACAM7 (CEA cell adhesion molecule 7)
- DIO2 (iodothyronine deiodinase 2)
- DPP4 (dipeptidyl peptidase 4)
- ESR1 (estrogen receptor 1)
- ESR2 (estrogen receptor 2)
- FAP (fibroblast activation protein alpha)
- FGFR1 (fibroblast growth factor receptor 1)
- FLT1 (fms related receptor tyrosine kinase 1)
- GSN (gelsolin)
- HLA-DRB1 (major histocompatibility complex, class II, DR beta 1)
- IGF1 (insulin like growth factor 1)
- IGFBP5 (insulin like growth factor binding protein 5)
- IL2 (interleukin 2)
- IL6 (interleukin 6)
- CD82 (CD82 molecule)
- KDR (kinase insert domain receptor)
- LDHA (lactate dehydrogenase A)
- MEFV (MEFV innate immunity regulator, pyrin)
- MGMT (O-6-methylguanine-DNA methyltransferase)
- MMP2 (matrix metallopeptidase 2)
- MT1A (metallothionein 1A)
- NCAM1 (neural cell adhesion molecule 1)
- NTRK1 (neurotrophic receptor tyrosine kinase 1)
- PKM (pyruvate kinase M1/2)
- PLA2G1B (phospholipase A2 group IB)
- PSG2 (pregnancy specific beta-1-glycoprotein 2)
- PTH (parathyroid hormone)
- PTMA (prothymosin alpha)
- PTMAP4 (prothymosin alpha pseudogene 4)
- PTMS (parathymosin)
- RGS12 (regulator of G protein signaling 12)
- SLC2A1 (solute carrier family 2 member 1)
- SLPI (secretory leukocyte peptidase inhibitor)
- SPP1 (secreted phosphoprotein 1)
- SST (somatostatin)
- TBXT (T-box transcription factor T)
- TERT (telomerase reverse transcriptase)
- TIMP1 (TIMP metallopeptidase inhibitor 1)
- TM7SF2 (transmembrane 7 superfamily member 2)
- TP53 (tumor protein p53)
- SPAG9 (sperm associated antigen 9)
- LPAR2 (lysophosphatidic acid receptor 2)
- RASSF2 (Ras association domain family member 2)
- KEAP1 (kelch like ECH associated protein 1)
- MPZL2 (myelin protein zero like 2)
- NDRG1 (N-myc downstream regulated 1)
- CIB1 (calcium and integrin binding 1)
- CCL27 (C-C motif chemokine ligand 27)
- DICER1 (dicer 1, ribonuclease III)
- PRDX5 (peroxiredoxin 5)
- ATRNL1 (attractin like 1)
- FOXD3 (forkhead box D3)
- SNX5 (sorting nexin 5)
- PDLIM3 (PDZ and LIM domain 3)
- NOX4 (NADPH oxidase 4)
- SLCO1C1 (solute carrier organic anion transporter family member 1C1)
- NAT10 (N-acetyltransferase 10)
- ASRGL1 (asparaginase and isoaspartyl peptidase 1)
- GRPEL1 (GrpE like 1, mitochondrial)
- CEP78 (centrosomal protein 78)
- SACK1F (scaffolding CK1 anchoring protein F)
- RBM45 (RNA binding motif protein 45)
- GLIS3 (GLIS family zinc finger 3)
- WDR62 (WD repeat domain 62)
- MIR155 (microRNA 155)
- MIR210 (microRNA 210)
- MIR222 (microRNA 222)
